Organism: Sus scrofa
Source: Gene Ontology annotations
Aspect: cellular component
Evidence codes: IBA biological aspect of ancestor; IEA electronic annotation; ISS sequence or structural similarity

Genes annotated directly (4):
- ACTA1 (actin alpha 1, skeletal muscle): located in, ISS (part of mesenchymal stem cell)
- KITLG (KIT ligand): located in, IEA; ISS
- VIL1 (villin 1): located in, IEA; ISS
- SCIMP (SLP adaptor and CSK interacting membrane protein): colocalizes with, IEA

Genes annotated directly: located in, IEA (29):
- ABI1 (abl interactor 1)
- ABI2 (abl interactor 2)
- ADGRA2 (adhesion G protein-coupled receptor A2)
- BAIAP2 (BAR/IMD domain containing adaptor protein 2)
- CD302 (CD302 molecule)
- CDC42 (cell division cycle 42)
- DNALI1 (dynein axonemal light intermediate chain 1)
- DYNC1H1 (dynein cytoplasmic 1 heavy chain 1)
- DYNC2I2 (dynein 2 intermediate chain 2)
- ENAH (ENAH actin regulator)
- FARP1 (FERM, ARH/RhoGEF and pleckstrin domain protein 1)
- FSCN1 (fascin actin-bundling protein 1)
- IGF2BP1 (insulin like growth factor 2 mRNA binding protein 1)
- INPPL1 (inositol polyphosphate phosphatase like 1)
- IQGAP2 (IQ motif containing GTPase activating protein 2)
- ITGB1 (integrin subunit beta 1)
- MTM1 (myotubularin 1)
- MYO1G (myosin IG)
- MYO6 (myosin VI)
- NGDN (neuroguidin)
- PODXL (podocalyxin like)
- RAPGEF3 (Rap guanine nucleotide exchange factor 3)
- RIPOR2 (RHO family interacting cell polarization regulator 2)
- SHTN1 (shootin 1)
- TENM2 (teneurin transmembrane protein 2)
- TUBB3 (tubulin beta 3 class III)
- TWF2 (twinfilin actin binding protein 2)
- VASP (vasodilator stimulated phosphoprotein)
- VCAM1 (vascular cell adhesion molecule 1)

Genes annotated directly: is active in, IBA | located in, IEA (6):
ERMN, EZR, GPM6A, MYO10, NF2, PPP1R9B

Genes annotated directly: is active in, IBA (4):
MSN PALM RDX SAMD14

Further genes annotated to more specific terms (21):
FZD3 ABITRAM UBE2K CIB1 ANTXR1 PDPN ITGA3 ARF6 OSBPL3 MORN4 SYNE2 AVIL FMR1 GAP43 ITGB3 ITGAV FZD9 MYO5A EPHB1 AP2A1 MYO3B

GO term: filopodium
Thin, stiff, actin-based protrusion extended by the leading edge of a motile cell such as a crawling fibroblast or amoeba, or an axonal or dendritic growth cone, or a dendritic shaft.
Identifier: GO:0030175
Parent terms: is a actin-based cell projection
Child terms with annotated genes: filopodium membrane (12); filopodium tip (15)
